tubular endosome (GO:0097422)
Homo sapiens, miEAA, GO Annotations indirect mature

microRNAs (127):
- hsa-miR-497-3p
- hsa-miR-25-5p
- hsa-miR-3691-3p
- hsa-miR-6808-5p
- hsa-miR-5589-5p
- hsa-miR-1203
- hsa-miR-93-3p
- hsa-miR-6825-5p
- hsa-miR-19a-3p
- hsa-miR-658
- hsa-miR-372-3p
- hsa-miR-3160-5p
- hsa-miR-451b
- hsa-miR-580-5p
- hsa-miR-219b-3p
- hsa-miR-3175
- hsa-miR-500a-3p
- hsa-miR-203b-3p
- hsa-miR-302f
- hsa-miR-520a-3p
- hsa-miR-519b-3p
- hsa-miR-3661
- hsa-miR-155-5p
- hsa-miR-2052
- hsa-miR-302e
- hsa-miR-6739-5p
- hsa-miR-7158-3p
- hsa-miR-940
- hsa-miR-1827
- hsa-miR-574-5p
- hsa-miR-577
- hsa-miR-19b-3p
- hsa-miR-3689d
- hsa-miR-4750-3p
- hsa-miR-3666
- hsa-miR-499a-3p
- hsa-miR-302d-3p
- hsa-miR-130a-3p
- hsa-miR-5087
- hsa-miR-186-5p
- hsa-miR-340-5p
- hsa-miR-27a-3p
- hsa-miR-5697
- hsa-miR-142-5p
- hsa-miR-6834-3p
- hsa-miR-3119
- hsa-miR-519c-3p
- hsa-miR-324-3p
- hsa-miR-302b-3p
- hsa-miR-499b-3p
- hsa-miR-4256
- hsa-miR-24-3p
- hsa-let-7a-5p
- hsa-miR-6851-5p
- hsa-miR-4731-5p
- hsa-miR-1343-5p
- hsa-miR-519d-3p
- hsa-miR-373-3p
- hsa-miR-4703-5p
- hsa-miR-454-3p
- hsa-miR-218-5p
- hsa-miR-3140-5p
- hsa-miR-302a-3p
- hsa-miR-5680
- hsa-miR-6763-5p
- hsa-miR-5186
- hsa-miR-20b-5p
- hsa-miR-590-3p
- hsa-miR-7-5p
- hsa-miR-520b-3p
- hsa-miR-15b-3p
- hsa-miR-4452
- hsa-miR-3646
- hsa-miR-3150a-3p
- hsa-miR-15a-5p
- hsa-miR-29b-1-5p
- hsa-miR-4669
- hsa-miR-4658
- hsa-miR-4649-3p
- hsa-miR-3153
- hsa-miR-5692b
- hsa-miR-5590-3p
- hsa-miR-631
- hsa-miR-141-5p
- hsa-miR-4700-5p
- hsa-miR-17-5p
- hsa-miR-5692c
- hsa-miR-98-5p
- hsa-miR-520c-3p
- hsa-miR-130b-3p
- hsa-miR-4667-5p
- hsa-miR-4295
- hsa-miR-6790-5p
- hsa-miR-183-3p
- hsa-miR-302c-3p
- hsa-miR-520e-3p
- hsa-miR-519a-3p
- hsa-miR-6733-5p
- hsa-miR-493-3p
- hsa-miR-6893-5p
- hsa-miR-124-3p
- hsa-miR-106b-5p
- hsa-miR-15b-5p
- hsa-miR-562
- hsa-miR-2113
- hsa-miR-342-3p
- hsa-miR-520d-3p
- hsa-miR-410-3p
- hsa-miR-1252-3p
- hsa-miR-4668-5p
- hsa-miR-93-5p
- hsa-miR-8089
- hsa-miR-4768-3p
- hsa-miR-3942-5p
- hsa-miR-518a-5p
- hsa-miR-132-5p
- hsa-miR-939-5p
- hsa-miR-4722-5p
- hsa-miR-527
- hsa-miR-3659
- hsa-miR-1-3p
- hsa-miR-21-5p
- hsa-miR-652-3p
- hsa-miR-16-5p
- hsa-miR-20a-5p
- hsa-miR-301a-3p
- hsa-miR-301b-3p
